GO term: regulation of regulatory T cell differentiation
Species: Danio rerio
Database: Gene Ontology annotations
Description: Any process that modulates the frequency, rate or extent of differentiation of regulatory T cells.
Identifier: GO:0045589
Synonyms: regulation of regulatory T lymphocyte differentiation; regulation of regulatory T-cell differentiation; regulation of regulatory T-lymphocyte differentiation; regulation of suppressor T cell differentiation; regulation of suppressor T lymphocyte differentiation; regulation of suppressor T-cell differentiation
Parent terms: is a regulation of T cell differentiation
Regulates: regulates regulatory T cell differentiation
Child terms with annotated genes: positive regulation of regulatory T cell differentiation (2)
Aspect: biological process
Evidence codes: ISS sequence or structural similarity

Genes annotated directly (1):
- kat2a (lysine acetyltransferase 2A): involved in, ISS

Further genes annotated to more specific terms (2):
ambra1a, ambra1b
